# mafg

Organism: Homo sapiens
Source: Harmonizome dataset GeneRIF Biological Term Annotations
Set type: biological term
Association: gene-biological term associations from literature-supported statements describing functions of genes
Measurement: association by literature curation

v-maf avian musculoaponeurotic fibrosarcoma oncogene homolog G. Globin gene expression is regulated through nuclear factor erythroid-2 (NFE2) elements located in enhancer-like locus control regions positioned many kb upstream of alpha- and beta-gene clusters (summarized by Blank et al., 1997 [PubMed 9166829]). NFE2 DNA-binding activity consists of a heterodimer containing a ubiquitous small Maf protein (MafF, MIM 604877; MafG; or MafK, MIM 600197) and the tissue-restricted protein p45 NFE2 (MIM 601490). Both subunits are members of the activator protein-1-like superfamily of basic leucine zipper (bZIP) proteins (see MIM 165160).[supplied by OMIM, Mar 2010] (NCBI Entrez Gene Database, 4097)

Genes (4):
NFE2L2, MAFF, PARP1, MAFG
